Organism: Mus musculus (genes given as human orthologs)
Source: Harmonizome dataset MGI Mouse Phenotype Associations 2023
Set type: phenotype
Association: gene-phenotype associations from phenotyping studies of knockout mice
Measurement: association by various assays depending on phenotype

Genes (16):
LGMN, LYST, CLCN7, WASHC4, GNPTAB, GALNS, M6PR, CTSD, C9orf72, ARSG, CLCN6, IDUA, BLOC1S5, ATP13A2, IDS, SC5D

Gene list: lysosomal protein accumulation
buildup of protein in the lysosome (Mammalian Phenotype Ontology, MP_0005059)
